# Lysosomal oligosaccharide catabolism

Organism: Rattus norvegicus
Source: Reactome, Enrichment Map gene sets
Note: members projected from human orthologs

Genes (4):
Man2b1 Man2b2 Man2c1 Manba

Identifier: 10186645
